Organism: Xenopus tropicalis
Source: Alliance of Genome Resources disease annotations
Evidence codes: IEA electronic annotation

Associated genes (1):
- smarcb1 (SWI/SNF related BAF chromatin remodeling complex subunit B1): implicated via orthology, IEA based on SMARCB1 (Hsa)

Disease: schwannomatosis 1
A schwannomatosis that has material basis in germline heterozygous mutation in the SMARCB1 gene on chromosome 22q11.23.
Identifier: DOID:0070480
Synonyms: SMARCB1-related schwannomatosis; SWN1; SWNTS1
Parent terms: is a schwannomatosis
